Organism: Homo sapiens
Source: miEAA, miRTarBase mature

microRNAs (22):
- hsa-let-7b-5p
- hsa-miR-1226-3p
- hsa-miR-1237-5p
- hsa-miR-125a-5p
- hsa-miR-125b-5p
- hsa-miR-145-5p
- hsa-miR-182-5p
- hsa-miR-218-5p
- hsa-miR-296-5p
- hsa-miR-3180
- hsa-miR-3180-3p
- hsa-miR-3196
- hsa-miR-324-5p
- hsa-miR-4488
- hsa-miR-4697-5p
- hsa-miR-4767
- hsa-miR-4787-5p
- hsa-miR-6499-5p
- hsa-miR-668-5p
- hsa-miR-6724-5p
- hsa-miR-6773-5p
- hsa-miR-6816-5p

microRNA set: VPS51
